Organism: Homo sapiens
Source: DisGeNET, all sources
Class: Finding

Score 0.1 to 0.3 (60):
ADH1C, ABCC6, ATP1A3, CACNA1A, CACNB4, CSF1R, TIMM8A, EIF4G1, GARS1, GBA1, GLUD2, KCNA1, KCNC3, KCND3, MAPT, ATXN3, NPC1, NR4A2, PRKN, PDGFB, PDGFRB, ENPP1, PODXL, PRKAR1B, ALDH18A1,
RFC1, ATXN2, ATXN8OS, SLC20A2, SNCA, TAF1, TBP, TRPC3, UCHL1, XPA, CXCR4, PLA2G6, SYNJ1, SNCAIP, RUBCN, DNAJC6, STUB1, PNKP, PARK7, DNAJC13, ATP13A2, FBXO7, GIGYF2, COQ2, HTRA2,
VPS13C, SLC30A10, VPS35, PINK1, L2HGDH, DDHD1, C19orf12, LRRK2, RNASEH1, ATXN8

Disease: Postural instability
UMLS: C1843921
